Gene set: abnormality of the skin
Species: Homo sapiens
Database: Harmonizome dataset GWASdb SNP-Phenotype Associations
Description: An abnormality of the skin. (Human Phenotype Ontology, HP_0000951)
Link: http://jjwanglab.org/gwasdb/gwasdb2/gwasdb2/go_trait/HP:0000951
Set type: phenotype
Association: gene-phenotype associations by manual GWAS curation
Measurement: genetic association by data aggregation from genome-wide association and other genetic association studies

Genes (408):
MC1R, HERC2, APOE, HCG9, RYR2, IRF4, TRIM31, UPP2, TRIM15, FANCA, AFG3L1P, OCA2, ZNF276, DPEP1, SPATA33, SPIRE2, HLA-C, CDK10, TYR, CHMP1A, TNXB, PRDM7, SLC44A4, DBNDD1, TOMM40,
ANKRD11, CTXN2, NOTCH4, HBB, CCHCR1, CPNE7, C2, MUC22, TSBP1, IL13, SPG7, LPA, RNF5, HCP5, SPATA2L, IL12B, TNF, BTNL2, LDLR, DRC4, ZNF365, ABHD16A, DDX39B, DUT, CENPBD1P,
LST1, EIF6, PSORS1C1, SLC24A4, MUCL3, GLB1, TRAF3IP2, TP53, REV3L, LPP, ZNF778, SLC12A1, HCG22, HLA-DOB, SLC24A5, ATXN2, KCNH7, LOC285626, MUC21, CSMD1, C1QTNF6, RNASET2, DNAH11, POU5F1, OR51F1,
RAD50, RERE, TRIM40, IKZF4, SHC4, IL2RA, OR51B5, DDR1, TCF19, NEDD4, RPGRIP1L, LRFN2, MCCD1, ABO, CLPTM1L, PADI6, ATP6V1G2-DDX39B, UBASH3A, TNFAIP3, GJB2, CDH13, CAST, NTM, TYK2, NOS2,
WWOX, HLA-DQA1, ZNF816-ZNF321P, ATP2B4, CEP152, SLC45A2, AGPAT1, TCHH, BNC2, EGFL8, MAML2, TCF25, ATP8B4, FBXL19, MTHFD1L, STAT2, HMGCR, SLC1A2, FNDC3A, GTF2H4, PIGU, ZC3H12D, NCOA6, GRM5, ATAT1,
OPCML, GZMB, TPCN2, SEMA6D, PSORS1C3, SPATA2, ABCG8, TG, PRORP, PLA2G6, IL23R, RTEL1, BACH2, SNORD48, CASP7, KIF3A, TRIM26, NEU1, TMEM232, RELN, FOXP1, SLCO1B1, NID1, ACSF3, TICAM1,
SMOC2, HLA-A, MTAP, COL6A5, CEP350, PRKAG2, SLC19A1, MAP3K5, POMGNT2, ZMIZ1, CRACR2A, ZNF804A, NREP, SLC22A23, COG6, RNF114, PKDCC, ALDH1A1, OAF, NXPH1, IMMP2L, PRDM15, ATP8B1, ANO2, TFDP1,
THTPA, PPARGC1B, NTN4, NEK6, SH2B3, ICA1, LGR4, POLR3G, LMO1, ITLN2, PPP3CA, NCF4, CLEC16A, TSC1, DDC, APOC1, NR1I2, PELI1, OR51E2, MAGI2, BCL7C, UBE2E2, IMPG2, MAST2, LOC400655,
SLC24A3, DIS3L2, PHF12, ANKRD55, PLXNA4, LRRN2, ARHGAP31, CNNM1, ACO1, PLEKHA6, SETD1A, PRKN, PIP5K1B, FTO, CNTN4, THRB, FAM53B, TNFRSF11A, EFCAB5, MYLK, TSPAN18, TMEM273, SOX5, ILF3, CGNL1,
SF3A2, LOC646890, TMEM131L, RIGI, WHR1, TVP23A, FBN1, M6PR, ZNF18, TMEM100, COL28A1, CIB4, CPNE4, UBAC2, ST3GAL1, CD244, CIAPIN1, NETO1, CHST8, INSC, ETV6, PCBP1-AS1, STON2, SRBD1, LOC440040,
STXBP6, PRKCQ, ESPNP, CFAP161, FAM91A1, TGM6, RNF103-CHMP3, EXOC2, DOK6, FBXO33, YPEL1, PPIL2, ELMO1, MEIS1, MTMR10, MBNL2, MAPK6, ANKRD44, ACCSL, HNMT, NEDD4L, CNTNAP5, VPS13B, ORC5, IVD,
POLR2C, SEMA5B, KIRREL3, ADAMTS6, STAC, TSHZ2, PHLDB2, TMTC1, MS4A14, GABRB1, ITPR1, CTNND2, VWF, FBXO11, DZANK1, SCG3, USP34, DLGAP1, CETP, HNRNPUL1, DSC3, NCKAP5, IQSEC2, IL1R2, TSEN54,
COL4A2, SEMA3A, DACH1, GSDMB, ASL, BEND6, SLC26A6, MAEL, LOC152225, CLYBL, ARVCF, CASP6, OR13D1, GALNT18, ZHX2, PALS2, BSND, PAPSS2, SHLD2, SLC17A8, MOB3B, CHST11, PLXNC1, PRH1-PRR4, GABRG3,
CDH19, NPSR1, CRLS1, SORCS1, COL6A2, BAG3, LRP1B, LRRTM4, HS3ST4, DOCK4, ETV7, ZNF605, LOC648987, PRR5L, TRPC4AP, GAK, ZNF329, DNAJC6, DPF3, RAD52, HIVEP3, GTF2A1, LINC01194, AKAP13, ABCC2,
MPDZ, CPEB2, GHSR, LOC400927, FA2H, LINC01587, CEP72, GRXCR1, MRPL4, UBE2L3, TCF4, GSDME, DIPK1C, DCLK1, TTLL5, ZC3H12C, CDH4, GSDMA, TMEM51-AS1, FUT2, CFAP77, SLC20A2, PEMT, ERBB4, SOS2,
RFTN1, B3GALT5, DEPTOR, NCS1, BHMT2, PEX5, PLCXD2, NCAM2, GGT7, NTRK2, CSF1R, NFKBIA, CSN3, IFIH1, POLR1HASP, DDAH1, LCN1, SMAD2, IGSF21, CUX2, KIF24, ERAP1, YEATS2, PTGER3, UBR7,
CHRNA2, CREB3L2, PVR, IPCEF1, ERAP2, BCL2, DNMT1, ADAMTSL1
